# 11786402-Table3

Organism: Homo sapiens
Source: Harmonizome dataset GeneSigDB Published Gene Signatures
Set type: PubMedID
Association: gene-PubMedID associations by PubMedID of publication reporting gene signature
Measurement: association by data aggregation

Genes (9):
- AXL (AXL receptor tyrosine kinase)
- CA3 (carbonic anhydrase 3)
- COL1A1 (collagen type I alpha 1 chain)
- COL1A2 (collagen type I alpha 2 chain)
- COL3A1 (collagen type III alpha 1 chain)
- CYBA (cytochrome b-245 alpha chain)
- MGP (matrix Gla protein)
- MYL6 (myosin light chain 6)
- SERPINB6 (serpin family B member 6)

Study: PMID:11786402
Link: http://genesigdb.org/genesigdb/signaturedetail.jsp?signatureId=11786402-Table3
